# PMC6876279 F1

Organism: Homo sapiens
Source: Enrichr library PFOCR Pathways 2023
Set type: genes read from a pathway figure of a published paper
Resource: https://pfocr.wikipathways.org/

Genes (14):
STAT3, JAK2, TYK2, STAT6, IL21, JAK3, IL22B, TPO, STAT4, EPO, STAT1, JAK1, IL22, IFNG

Study: PMC6876279
